# DASH complex

Organism: Candida parapsilosis CDC317
Source: Gene Ontology annotations
Aspect: cellular component
Evidence codes: IEA electronic annotation

A large protein complex, containing around 8-10 subunits in yeast, including Duo1p, Dam1p, Dad1p and Ask1p. The complex forms part of the outer kinetochore, associates with microtubules when the kinetochore attaches to the spindle, and plays a role in spindle attachment, chromosome segregation and spindle stability.

Genes annotated directly (3):
- DUO1 (Duo1p): part of, IEA
- ASK1 (Ask1p): part of, IEA
- SPC34 (Spc34p): part of, IEA

Identifier: GO:0042729
Synonyms: condensed nuclear chromosome kinetochore-associated DASH complex; Dam1 complex; DDD complex; Duo1p-Dam1p-Dad1p complex
Parent terms: is a nuclear protein-containing complex; part of outer kinetochore
